Organism: Homo sapiens
Source: DisGeNET, all sources
Class: Neoplastic Process

Score below 0.1, mostly text-mined (43):
CD274 AKT1 PIK3CA PIK3CB PIK3CD PIK3CG ERBB2 RASAL2 ARHGDIB STS ATF3 CDK9 CSF2 CTLA4 EPHB2 FOXO1 MTOR GLI2 HOXA9 IL1B NTRK1 PECAM1 ABCB1 POU5F1 MAPK1
PTBP1 SLC22A3 STAT3 TAGLN ZEB1 TP53 VEGFA VIP ADAM15 MTSS1 PYCARD SENP2 MTDH ZEB1-AS1 MIR145 POU5F1P3 POU5F1P4 LINC00958

Disease: Bladder cancer stage IV
UMLS: C4721666
